Organism: Arabidopsis thaliana
Source: Gene Ontology annotations
Aspect: molecular function
Evidence codes: IEA electronic annotation

Genes annotated directly: enables, IEA (9):
- A/N-InvA (Plant neutral invertase family protein)
- A/N-InvB (Plant neutral invertase family protein)
- A/N-InvC (Plant neutral invertase family protein)
- A/N-InvD (Plant neutral invertase family protein)
- A/N-InvF (Plant neutral invertase family protein)
- CINV1 (cytosolic invertase 1)
- CINV2 (cytosolic invertase 2)
- INV-E (alkaline/neutral invertase)
- INVH (invertase H)

GO term: endo-alpha-N-acetylgalactosaminidase activity
Catalysis of the reactions : D-galactosyl-3-(N-acetyl-beta-D-galactosaminyl)-L-serine + H2O = D-galactosyl-3-N-acetyl-beta-D-galactosamine + L-serine and D-galactosyl-3-(N-acetyl-beta-D-galactosaminyl)-L-threonyl + H2O = D-galactosyl-3-N-acetyl-beta-D-galactosamine + L-threonyl.
Identifier: GO:0033926
Synonyms: mucinaminylserine mucinaminidase activity
Parent terms: is a hydrolase activity, hydrolyzing O-glycosyl compounds; is a catalytic activity, acting on a glycoprotein
